# sessile serrated polyposis cancer syndrome

Organism: Homo sapiens
Source: GenCC gene-disease validity submissions

Genes (1):
- RNF43 (ring finger protein 43): limited (autosomal dominant, Ambry Genetics); definitive (autosomal dominant, ClinGen) PMID:18313049 PMID:22895187; moderate (autosomal dominant, Genomics England PanelApp); limited (autosomal dominant, Labcorp Genetics (formerly Invitae)) PMID:24512911 PMID:27081527

Identifier: MONDO:0014919
